# ubiquitin-protein transferase regulator activity

Organism: Saccharomyces cerevisiae S288C
Source: Gene Ontology annotations
Aspect: molecular function
Evidence codes: IMP mutant phenotype; IPI physical interaction

Binds to and modulates the activity of a ubiquitin-protein transferase, an enzyme that catalyzes the covalent attachment of ubiquitin to lysine in a substrate protein.

Genes annotated directly (1):
- ROQ1 (Roq1p): enables, IMP (part of cellular response to stress; has input UBR1) PMID:29861160; IPI with UBR1 (part of cellular response to stress; has input UBR1) PMID:29861160

Further genes annotated to more specific terms (9):
- ACM1 (Acm1p)
- AMA1 (Ama1p)
- CDC20 (ubiquitin-protein transferase activating protein CDC20)
- CDH1 (Cdh1p)
- CUE1 (Cue1p)
- MND2 (Mnd2p)
- PEX12 (ubiquitin-protein ligase peroxin 12)
- PEX22 (ubiquitin-protein transferase activating protein PEX22)
- TYC1 (Tyc1p)

Identifier: GO:0055106
Parent terms: is a enzyme regulator activity
Child terms with annotated genes: ubiquitin-protein transferase inhibitor activity (3); ubiquitin-protein transferase activator activity (6)
